Organism: Rattus norvegicus
Source: Reactome, Enrichment Map gene sets
Note: members projected from human orthologs

Genes (3):
- Runx1 (RUNX family transcription factor 1)
- Foxp3 (forkhead box P3)
- Cbfb (core-binding factor subunit beta)

Pathway: RUNX1 and FOXP3 control the development of regulatory T lymphocytes (Tregs)
Identifier: R-RNO-8877330.1
